# gamma-glutamyl carboxylase activity

Organism: Canis lupus familiaris
Source: Gene Ontology annotations
Aspect: molecular function
Evidence codes: IEA electronic annotation

Catalysis of the reaction: peptidyl-glutamate + reduced vitamin K + CO2 + O2 = peptidyl-gamma-carboxyglutamate + vitamin K epoxide.

Genes annotated directly (1):
- GGCX (gamma-glutamyl carboxylase): enables, IEA

Identifier: GO:0008488
Parent terms: is a carboxy-lyase activity
